# neonatal severe encephalopathy with lactic acidosis and brain abnormalities

Organism: Mus musculus
Source: Alliance of Genome Resources disease annotations
Evidence codes: IEA electronic annotation

A mitochondrial metabolism disease characterized by onset at birth of progressive encephalopathy with little or no psychomotor development and brain abnormalities, including cerebral atrophy, cysts, and white matter abnormalities, associated with increased serum lactate that has material basis in compound heterozygous mutation in the LIPT2 gene on chromosome 11q13.

Associated genes (1):
- Lipt2 (lipoyl(octanoyl) transferase 2 (putative)): implicated via orthology, IEA based on LIPT2 (Hsa)

Identifier: DOID:0070752
Synonyms: lipoyl transferase 2 deficiency; lipoyltransferase 2 deficiency; LIPT2D; LIPT2-related condition; NELABA
Parent terms: is a autosomal recessive disease; is a mitochondrial metabolism disease; is a brain disease
